mmu-miR-3074-5p
Mus musculus, Enrichr library miRTarBase 2017

Set type: experimentally supported targets of a microRNA
Resource: http://mirtarbase.mbc.nctu.edu.tw/

Genes (26):
- Adamtsl1 (ADAMTS-like 1)
- Arhgef33 (Rho guanine nucleotide exchange factor 33)
- Arl6ip1 (ADP-ribosylation factor-like 6 interacting protein 1)
- Atp2b1 (ATPase, Ca++ transporting, plasma membrane 1)
- C12ORF56
- C1ORF21
- Cass4 (Cas scaffolding protein family member 4)
- Cbln2 (cerebellin 2 precursor protein)
- Ccdc82 (coiled-coil domain containing 82)
- Cebpg (CCAAT/enhancer binding protein gamma)
- Cnga3 (cyclic nucleotide gated channel alpha 3)
- Cnnm1 (cyclin M1)
- Cstf3 (cleavage stimulation factor, 3' pre-RNA, subunit 3)
- Dapl1 (death associated protein-like 1)
- Idua (iduronidase, alpha-L)
- Inpp5d (inositol polyphosphate-5-phosphatase D)
- Lhfpl3 (lipoma HMGIC fusion partner-like 3)
- Lin28a (lin-28 homolog A)
- Lrrc61 (leucine rich repeat containing 61)
- Ndrg1 (N-myc downstream regulated gene 1)
- Pcgf2 (polycomb group ring finger 2)
- Piezo2 (piezo-type mechanosensitive ion channel component 2)
- Qki (quaking, KH domain containing RNA binding)
- Sik3 (SIK family kinase 3)
- Sp4 (trans-acting transcription factor 4)
- Syndig1l (synapse differentiation inducing 1 like)
